# NONHSAG003506

Organism: Homo sapiens
Source: miEAA, NPInter mature

microRNAs (2):
hsa-miR-1251-5p hsa-miR-493-5p
